# fatty acid beta-oxidation

Organism: Mus musculus
Source: Gene Ontology annotations
Aspect: biological process
Evidence codes: IBA biological aspect of ancestor; IC inferred by curator; IEA electronic annotation; IEP expression pattern; IGI genetic interaction; IMP mutant phenotype; ISO sequence orthology; ISS sequence or structural similarity; TAS traceable author statement

A fatty acid oxidation process that results in the complete oxidation of a long-chain fatty acid. Fatty acid beta-oxidation begins with the addition of coenzyme A to a fatty acid, and occurs by successive cycles of reactions during each of which the fatty acid is shortened by a two-carbon fragment removed as acetyl coenzyme A; the cycle continues until only two or three carbons remain (as acetyl-CoA or propionyl-CoA respectively).

Genes annotated directly (31):
- Adipoq (adiponectin, C1Q and collagen domain containing): acts upstream of or within, IMP PMID:12151381
- Mtln (mitoregulin): involved in, ISS; IEA; ISO
- Hadha (hydroxyacyl-CoA dehydrogenase trifunctional multienzyme complex subunit alpha): acts upstream of or within, IMP PMID:11390422 | involved in, IEA; IBA; ISO
- Acox3 (acyl-Coenzyme A oxidase 3, pristanoyl): acts upstream of or within, TAS PMID:10806321 | involved in, IEA
- Lep (leptin): acts upstream of or within, IGI with Sesn2 PMID:22958918
- Acadm (acyl-Coenzyme A dehydrogenase, medium chain): involved in, IEA; ISS; ISO
- Hsd17b10 (hydroxysteroid (17-beta) dehydrogenase 10): involved in, ISS; IEA; ISO
- Bdh2 (3-hydroxybutyrate dehydrogenase, type 2): involved in, ISS; IEA; ISO
- Pex5 (peroxisomal biogenesis factor 5): acts upstream of or within, IMP (occurs in hepatocyte; occurs in liver) PMID:17442273; IMP (occurs in liver) PMID:9288097; IMP (occurs in brain) PMID:9288097; IMP (occurs in metanephros) PMID:9288097
- Eci1 (enoyl-Coenzyme A delta isomerase 1): acts upstream of or within, IMP PMID:11916962 | involved in, ISS; IBA; IEA; ISO
- Ppard (peroxisome proliferator activator receptor delta): involved in, IEP PMID:14676330; IEA
- Acsbg2 (acyl-CoA synthetase bubblegum family member 2): acts upstream of or within, IC PMID:16371355
- Acox1 (acyl-Coenzyme A oxidase 1, palmitoyl): acts upstream of or within, TAS PMID:8798738 | involved in, IEA
- Ehhadh (enoyl-Coenzyme A, hydratase/3-hydroxyacyl Coenzyme A dehydrogenase): acts upstream of or within, TAS PMID:10336479; IMP (occurs in hepatocyte) PMID:17442273 | involved in, ISS; IBA; IEA; ISO
- Abcd3 (ATP-binding cassette, sub-family D member 3): involved in, IBA; IEA; ISO
- Acaa1a (acetyl-Coenzyme A acyltransferase 1A): involved in, ISS; IBA; ISO
- Fabp1 (fatty acid binding protein 1, liver): acts upstream of or within, IMP (occurs in hepatocyte) PMID:23238934; IMP PMID:23747828
- Acadvl (acyl-Coenzyme A dehydrogenase, very long chain): involved in, ISO; IEA
- Pex7 (peroxisomal biogenesis factor 7): acts upstream of or within, IMP PMID:12915479
- Abcd2 (ATP-binding cassette, sub-family D member 2): involved in, IMP (occurs in peroxisome) PMID:10196381; IBA; IEA; ISO
- Eci3 (enoyl-Coenzyme A delta isomerase 3): acts upstream of or within, IC PMID:24344334 | involved in, IBA; ISO
- Acaa1b (acetyl-Coenzyme A acyltransferase 1B): involved in, IBA; ISO
- Sesn2 (sestrin 2): acts upstream of or within, IGI with Lep PMID:22958918
- Abcd1 (ATP-binding cassette, sub-family D member 1): involved in, IMP PMID:10196381; ISS; IBA; IEA; 1 more
- Pex2 (peroxisomal biogenesis factor 2): involved in, IBA; ISO
- Hsd17b4 (hydroxysteroid (17-beta) dehydrogenase 4): acts upstream of or within, IMP (occurs in hepatocyte; occurs in liver) PMID:17442273 | involved in, ISS; IBA; IEA; ISO
- Acaa2 (acetyl-CoA acyltransferase 2): involved in, IBA; IEA; ISO
- Hadhb (hydroxyacyl-CoA dehydrogenase trifunctional multienzyme complex subunit beta): acts upstream of or within, TAS PMID:11390422 | involved in, IBA; IEA; ISO
- Aldh1l2 (aldehyde dehydrogenase 1 family, member L2): acts upstream of or within positive effect, IMP PMID:33168096
- Ppara (peroxisome proliferator activated receptor alpha): acts upstream of or within, IMP PMID:23747828 | involved in, IEA
- Scp2 (sterol carrier protein 2, liver): involved in, ISS; ISO

Genes annotated directly: involved in, ISS; IBA; IEA; ISO (5):
- Cpt2 (carnitine palmitoyltransferase 2)
- Decr1 (2,4-dienoyl CoA reductase 1, mitochondrial)
- Echs1 (enoyl Coenzyme A hydratase, short chain, 1, mitochondrial)
- Eci2 (enoyl-Coenzyme A delta isomerase 2)
- Hadh (hydroxyacyl-Coenzyme A dehydrogenase)

Genes annotated directly: involved in, IEA (5):
- Acad11 (acyl-Coenzyme A dehydrogenase family, member 11)
- Acoxl (acyl-Coenzyme A oxidase-like)
- Cpt1a (carnitine palmitoyltransferase 1a, liver)
- Cpt1b (carnitine palmitoyltransferase 1b, muscle)
- Ech1 (enoyl coenzyme A hydratase 1, peroxisomal)

Genes annotated directly: involved in, IBA (4):
Abcd4, Auh, Echdc1, Echdc2

Genes annotated directly: involved in, IEA; ISO (5):
Acox2, Acat1, Slc25a17, Crot, Slc27a2

Further genes annotated to more specific terms (10):
Acad10, Acad12, Acadl, Acads, Crat, Etfa, Etfb, Etfdh, Gcdh, Ivd

Identifier: GO:0006635
Parent terms: is a fatty acid catabolic process; is a fatty acid oxidation
Child terms with annotated genes: fatty acid beta-oxidation using acyl-CoA dehydrogenase (12); fatty acid beta-oxidation using acyl-CoA oxidase (9)
